Phenotype: Elevated circulating thiosulfate concentration
Species: Homo sapiens
Database: Human Phenotype Ontology gene annotations
Description: The concentration of thiosulfate in the blood circulation is above the upper limit of normal.
Identifier: HP:6000757
Parent terms: is a Abnormal circulating inorganic anion concentration

Genes with this phenotype in their diseases (1):
- ETHE1 (ETHE1 persulfide dioxygenase): ethylmalonic encephalopathy (OMIM:602473)
